GO term: regulation of sulfite transmembrane transport
Species: Candida tropicalis MYA-3404
Database: Gene Ontology annotations
Description: Any process that modulates the frequency, rate or extent of sulfite transmembrane transport.
Identifier: GO:1900071
Synonyms: regulation of sulfite transport; regulation of sulphite transport
Parent terms: is a regulation of transmembrane transport
Regulates: regulates sulfite transmembrane transport
Aspect: biological process
Evidence codes: IEA electronic annotation

Genes annotated directly (1):
- CTRG_04539 (fungal specific transcription factor domain-containing protein): acts upstream of or within, IEA
